negative regulation of microtubule depolymerization
Sus scrofa, Gene Ontology annotations

Any process that stops, prevents, or reduces the frequency, rate or extent of microtubule depolymerization; prevention of depolymerization of a microtubule can result from binding by 'capping' at the plus end (e.g. by interaction with another cellular protein of structure) or by exposing microtubules to a stabilizing drug such as taxol.

Identifier: GO:0007026
Synonyms: down regulation of microtubule depolymerization; down-regulation of microtubule depolymerization; downregulation of microtubule depolymerization; microtubule stabilization; negative regulation of microtubule disassembly
Parent terms: is a negative regulation of microtubule polymerization or depolymerization; is a regulation of microtubule depolymerization; is a negative regulation of protein depolymerization; is a negative regulation of supramolecular fiber organization
Regulates: negatively regulates microtubule depolymerization
Aspect: biological process
Evidence codes: IBA biological aspect of ancestor; IEA electronic annotation; ISS sequence or structural similarity

Genes annotated directly (6):
- APC (APC regulator of WNT signaling pathway): involved in, IBA; IEA
- APC2 (APC regulator of WNT signaling pathway 2): involved in, IBA
- ARHGEF2 (Rho/Rac guanine nucleotide exchange factor 2): involved in, IEA; ISS
- BMERB1 (bMERB domain containing 1): involved in, IBA
- CKAP2 (cytoskeleton associated protein 2): involved in, IBA
- GAS2L1 (growth arrest specific 2 like 1): involved in, ISS

Genes annotated directly: involved in, IEA (11):
- HDGFL3 (HDGF like 3)
- CLASP1 (cytoplasmic linker associated protein 1)
- CLASP2 (cytoplasmic linker associated protein 2)
- TAOK1 (TAO kinase 1)
- CIB1 (calcium and integrin binding 1)
- STMN2 (stathmin 2)
- MAPT (microtubule associated protein tau)
- ATXN7 (ataxin 7)
- TPX2 (TPX2 microtubule nucleation factor)
- MAP2 (microtubule associated protein 2)
- MAP4 (microtubule associated protein 4)
